Organism: Caenorhabditis elegans
Source: WormEnrichr library Anatomic Associations WormBase 2018
Set type: genes associated with an anatomical structure

Genes (15):
seb-2, cdh-4, rev-1, M60.6, gly-18, dhs-5, npr-16, unc-53, F44B9.2, ace-1, ergi-3, fbxl-4, rbc-1, arrd-15, egl-15

Gene list: vm1(WBbt:0004849)
